Gene list: GOBP_CHROMOSOME_ORGANIZATION_INVOLVED_IN_MEIOTIC_CELL_CYCLE
Species: Homo sapiens
Database: MSigDB 2026.2.Hs, GO biological process
Description: chromosome organization involved in meiotic cell cycle
Exact source: GO:0070192

Members (51):
- ANKRD31 (ankyrin repeat domain 31)
- BAG6 (BAG cochaperone 6)
- C14orf39 (chromosome 14 open reading frame 39)
- C1orf146 (chromosome 1 open reading frame 146)
- CCNB1IP1 (cyclin B1 interacting protein 1)
- DMC1 (DNA meiotic recombinase 1)
- FANCD2 (FA complementation group D2)
- FBXO47 (F-box protein 47)
- HORMAD1 (HORMA domain containing 1)
- HORMAD2 (HORMA domain containing 2)
- IHO1 (interactor of HORMAD1 1)
- KASH5 (KASH domain containing 5)
- M1AP (meiosis 1 associated protein)
- MAJIN (membrane anchored junction protein)
- MEI4 (meiotic double-stranded break formation protein 4)
- MEIOB (meiosis specific with OB-fold)
- MEIOC (meiosis specific with coiled-coil domain)
- MND1 (meiotic nuclear divisions 1)
- MSH5 (mutS homolog 5)
- NCAPD2 (non-SMC condensin I complex subunit D2)
- NCAPD3 (non-SMC condensin II complex subunit D3)
- NCAPH2 (non-SMC condensin II complex subunit H2)
- P3H4 (prolyl 3-hydroxylase family member 4 (inactive))
- PRDM9 (PR/SET domain 9)
- PSMC3IP (PSMC3 interacting protein)
- RAD50 (RAD50 double strand break repair protein)
- RAD51 (RAD51 recombinase)
- REDIC1 (regulator of DNA class I crossover intermediates 1)
- RNF212 (ring finger protein 212)
- RNF212B (ring finger protein 212B)
- SHOC1 (shortage in chiasmata 1)
- SIRT7 (sirtuin 7)
- SKP1 (S-phase kinase associated protein 1)
- SPATA22 (spermatogenesis associated 22)
- SPIDR (scaffold protein involved in DNA repair)
- STAG3 (STAG3 cohesin complex component)
- SUN1 (Sad1 and UNC84 domain containing 1)
- SYCE1 (synaptonemal complex central element protein 1)
- SYCE1L (synaptonemal complex central element protein 1 like)
- SYCE2 (synaptonemal complex central element protein 2)
- SYCE3 (synaptonemal complex central element protein 3)
- SYCP1 (synaptonemal complex protein 1)
- SYCP2 (synaptonemal complex protein 2)
- SYCP3 (synaptonemal complex protein 3)
- TERB1 (telomere repeat binding bouquet formation protein 1)
- TERB2 (telomere repeat binding bouquet formation protein 2)
- TEX11 (testis expressed 11)
- TEX12 (testis expressed 12)
- TEX15 (testis expressed 15, meiosis and synapsis associated)
- TRIP13 (thyroid hormone receptor interactor 13)
- ZCWPW1 (zinc finger CW-type and PWWP domain containing 1)
